# GOBP_REGULATION_OF_POSTSYNAPTIC_DENSITY_ORGANIZATION

Organism: Homo sapiens
Source: MSigDB 2026.2.Hs, GO biological process

regulation of postsynaptic density organization

Members (21):
- CDH2 (cadherin 2)
- PRICKLE1 (prickle planar cell polarity protein 1)
- LATS1 (large tumor suppressor kinase 1)
- LRFN4 (leucine rich repeat and fibronectin type III domain containing 4)
- PTPRS (protein tyrosine phosphatase receptor type S)
- PRICKLE2 (prickle planar cell polarity protein 2)
- IQSEC2 (IQ motif and Sec7 domain ArfGEF 2)
- CASKIN1 (CASK interacting protein 1)
- SLC30A1 (solute carrier family 30 member 1)
- LRFN1 (leucine rich repeat and fibronectin type III domain containing 1)
- PTK2B (protein tyrosine kinase 2 beta)
- CRIPT (CXXC repeat containing interactor of PDZ3 domain)
- LILRB2 (leukocyte immunoglobulin like receptor B2)
- ZMYND8 (zinc finger MYND-type containing 8)
- GRID2 (glutamate ionotropic receptor delta type subunit 2)
- CBLN1 (cerebellin 1 precursor)
- LRRTM2 (leucine rich repeat transmembrane neuronal 2)
- ABI3 (ABI family member 3)
- CFL1 (cofilin 1)
- LRRC4B (leucine rich repeat containing 4B)
- IL1RAP (interleukin 1 receptor accessory protein)

Exact source: GO:1905874
